mitotic cell cycle phase transition
Homo sapiens, Harmonizome dataset GO Biological Process Annotations 2015

The cell cycle process by which a cell commits to entering the next mitotic cell cycle phase. (Gene Ontology, GO_0044772)

Link: http://amigo.geneontology.org/amigo/term/GO:0044772
Set type: biological process

Genes (271):
PSMB4, PLK3, PSMA5, PPP1R12A, SKP2, CDK7, TAF2, PSMD1, KAT14, CDC25A, CRLF3, CEP70, NES, CCNH, ORC6, NFATC1, ID4, CDK3, MNAT1, CDKN2D, MCM4, RPA2, GSPT1, DYNC1H1, PSMD14,
PAFAH1B1, EIF4E, PPP3CA, ALMS1, TFDP3, ORC5, CSNK1D, NINL, CDK1, IQGAP3, ODF2, PSMD5, PSMB3, CDC34, PSMD11, PSMC1, CEP152, CDK14, PLCB1, CEP164, MASTL, SSNA1, ORC2, CUL3, MCM7,
DHFR, CUL1, NDE1, ACVR1, CEP57, DCTN2, PSMD6, PCM1, CEP76, CETN2, FBXL15, TUBGCP2, PSMB5, USH1C, PSMB9, RCC1, PPP2R1A, KHDRBS1, SKP1, CAMK2A, MCM2, PSMB1, PPP6C, LIN9, MAPRE1,
PRIM2, PSMD9, CDCA5, SPDYA, PIM2, PSMA4, TUBB4A, USP37, AJUBA, PSMC4, WEE1, PKMYT1, PCNA, PLK1, NEK2, TUBA1A, CACUL1, CHEK1, SDCCAG8, CCNB1, ACTR1A, HAUS2, PSME2, RPA4, SMARCB1,
CCP110, DYNLL1, MELK, RBBP8, RB1, PSMD4, AURKA, PSMA3, PSMC5, CDKN2C, RPA3, APC, MCM10, MCM8, RRM2, CDC27, UBB, DBF4, CDKN2A, BCAT1, PSMC6, PHF8, BTRC, EIF4EBP1, PRIM1,
CNTRL, RPA1, CCND1, HINFP, FBXO5, ABCB1, NEDD1, TUBG1, CEP250, ORC1, AKAP9, CEP43, TUBG2, PPP2R2A, NUMA1, CCNY, CDK4, MYB, E2F1, FBXW11, PSMD12, KDM8, PSMC3, WNT10B, BRSK2,
PPM1D, PSMD2, PSMA6, UBC, TUBGCP5, EP300, CUL5, PRKACA, RAB8A, PSMB10, LATS2, PSMA2, YWHAE, LATS1, CUL4A, PSMD7, CEP41, CCNE2, PSMD13, PSMB2, CDC23, CEP72, YWHAG, CEP131, PSMD8,
PSME3, PPP1CB, DYNC1I2, PLK2, CPAP, RHOU, CDKN3, CDC6, ITGB1, RBBP4, PSMC2, PSMD3, ACVR1B, DNM2, POLA2, TUBGCP4, MCM5, CKS1B, CCNB2, DCTN1, CDK2, CDC45, PPP1R12B, LIN52, TUBGCP3,
RPS6, HSP90AA1, CCNA1, CDKN1A, CEP63, CDC25C, PSME1, PPAT, CEP290, BUB1B, ORC3, POLE2, CDK5RAP2, TUBB4B, RPS27A, CLASP1, CDK6, OPTN, TUBB, PRKAR2B, PSMF1, ENSA, ORC4, PSMA1, TUBGCP6,
GPR132, CDKN2B, POLA1, PSMD10, CIT, UBA52, MCM3, CDC7, PCNT, TYMS, FBXL7, FOXM1, PSMB6, CEP135, PSMB7, OFD1, CAMK2B, CDKN1B, TFDP1, INHBA, MYBL2, TRIM71, BORA, CDC25B, CKAP5,
CCNA2, LIN37, RPS6KB1, POLE, PLK4, DCTN3, CUL2, CEP78, CHEK2, CCNE1, PSMB8, TPD52L1, CENPF, MCM6, ARPP19, CAMK2G, LIN54, SFI1, PSMA7, CDT1, TUBA4A
